Arhgef9
Mus musculus, miEAA, miRTarBase mature

microRNAs (17):
mmu-miR-377-3p, mmu-miR-669m-5p, mmu-miR-466h-5p, mmu-miR-466p-5p, mmu-miR-3470b, mmu-miR-466e-5p, mmu-miR-466q, mmu-miR-466a-5p, mmu-miR-362-5p, mmu-miR-466j, mmu-miR-466n-5p, mmu-miR-1187, mmu-miR-340-5p, mmu-miR-17-5p, mmu-miR-342-3p, mmu-miR-466m-5p, mmu-miR-129-5p
